KRT7
Homo sapiens, miEAA, miRTarBase mature

microRNAs (7):
hsa-miR-133a-3p hsa-miR-199a-3p hsa-miR-30a-3p hsa-miR-195-5p hsa-miR-125b-5p hsa-miR-145-5p hsa-miR-7-5p
